# nicotinate riboside kinase activity

Organism: Schizosaccharomyces pombe
Source: Gene Ontology annotations
Aspect: molecular function
Evidence codes: IBA biological aspect of ancestor; IEA electronic annotation; ISS sequence or structural similarity

Catalysis of the reaction: N-ribosylnicotinate + ATP = ADP + 2 H+ + nicotinate mononucleotide.

Genes annotated directly (1):
- nrk1 (nicotinamide riboside kinase): enables, IEA; ISS; IBA

Identifier: GO:0061769
Synonyms: nicotinic acid riboside kinase activity; ribosylnicotinate kinase activity; ribosylnicotinic acid kinase activity
Parent terms: is a kinase activity; is a phosphotransferase activity, alcohol group as acceptor
